Phenotype: Cervical subluxation
Species: Homo sapiens
Database: Human Phenotype Ontology gene annotations
Description: A partial dislocation of one or more intervertebral joints in the cervical vertebral column.
Identifier: HP:0003308
Parent terms: is a Abnormality of the cervical spine; is a Joint subluxation
Child terms with annotated genes: C1-C2 subluxation (7); C2-C3 subluxation (1)

Genes with this phenotype in their diseases (3):
- RMRP (RNA component of mitochondrial RNA processing endoribonuclease): anauxetic dysplasia 1 (OMIM:607095)
- GLB1 (galactosidase beta 1): mucopolysaccharidosis type 4B (OMIM:253010)
- GALNS (galactosamine (N-acetyl)-6-sulfatase): mucopolysaccharidosis type 4A (OMIM:253000)

Further genes annotated to more specific terms (8):
ARSL, COL2A1, DDR2, FLNB, GNPTAB, IDUA, MADD, MMP2
